Set: Krukenberg carcinoma
Species: Homo sapiens
Database: Enrichr library Rare Diseases GeneRIF ARCHS4 Predictions
Set type: genes associated with a disease
Resource: https://www.ncbi.nlm.nih.gov/gene/about-generif

Genes (200):
HEG1 MRC2 TSPAN9 MCAM ITGB5 EVC SFTA2 CLMP TNS3 C1R FKBP10 CGB5 SURF4 RHOC ECM2 NIBAN2 IGFBP4 C1QTNF5 ERVV-2 GAS6 MMP2 NFE2L1 KIF1C MPRIP SVEP1
CTHRC1 TMBIM1 CYB5R3 PDGFRB CAV2 COL18A1 TNXB MYO1C TINAGL1 CGA AQP1 EMILIN1 CAV1 COL4A2 CD151 ANXA6 MVP COL6A1 PNPLA6 CD248 MGAT1 LRP10 LRP1 ZCCHC24 TFE3
PTTG1IP SLC39A7 LAMB2 CRIM1 MMP14 ARHGAP31 TAOK2 C1S CDC42EP1 SYDE1 SASH1 ARHGEF17 CDH5 ZDHHC5 LTBP2 H6PD ITGB1 ANGPTL2 LAMP1 CAVIN1 SDF4 ADGRA2 RAB11FIP5 FN1 PGF
TRIM8 LAMC1 IGFBP7 CHPF2 CRTAP FURIN SERPING1 SEC61A1 CDC42BPB CHPF TNS2 SLC34A2 NHERF2 NNMT SFTPC LAMB1 LMNA CAPNS1 ISM2 EHD2 CAPN2 GSN LAMA2 TRAM2 SRPX
INF2 FKBP9 SFTPB COL16A1 ADAMTS2 ADGRF5 ROS1 NBL1 MAP3K6 PARVA GASK1B TLN1 GPC1 IL13RA1 SPARC PALM2AKAP2 RRBP1 CYBRD1 MFAP5 ACTN1 ANXA11 MYL9 CYTH3 EPAS1 COL3A1
COL5A1 SERPINH1 SYNPO OSMR BOK SH3PXD2A ACVRL1 TPM4 LIMS2 JCAD PTPRM BGN RCN3 MXRA8 ABLIM3 DLC1 PLXND1 SLC12A4 DDR2 FBLN2 PXDC1 SLC39A13 RPS6KA2 SRPX2 HYAL2
PLOD1 CTDSP1 ENG FMOD ISLR TNS1 TNFRSF1A TMEM214 ECE1 FSTL1 MXRA7 ADAM12 TIMP2 IL1R1 FSTL3 ACTN4 CLEC14A CNOT12 NAGLU MYH9 EFEMP2 COL6A2 EFEMP1 TBC1D2B IL6ST
FBN1 CD81 HSPG2 CGB8 LRRC32 CDC50A BMP1 SNX33 NID1 SFTPA1 SLC38A10 KIRREL1 ATP2B4 MYOF RRAS NUCB1 LAMA4 SFTPD DPT NDST1 SORBS3 CCDC80 HDLBP KANK2 TMED9
